double-stranded DNA 3'-5' DNA exonuclease activity
Candida albicans SC5314, Gene Ontology annotations

Catalysis of the sequential cleavage of mononucleotides from a free 3' terminus of a double-stranded DNA molecule.

Identifier: GO:0008311
Synonyms: double-stranded DNA 3'-5' exodeoxyribonuclease activity
Parent terms: is a 3'-5'-DNA exonuclease activity; is a double-stranded DNA exodeoxyribonuclease activity
Aspect: molecular function
Evidence codes: IBA biological aspect of ancestor

Genes annotated directly (1):
- APN2 (DNA-(apurinic or apyrimidinic site) lyase): enables, IBA
